retinal photoreceptor layer
Danio rerio, Alliance of Genome Resources curated wild-type expression

The layer within the retina where the photoreceptor cell receptor segments reside. This layer is closest to the sclera.

Identifier: ZFA:0000143
Synonyms: retinal photoreceptor layers
Parent terms: is a anatomical entity; is a portion of tissue; part of retinal neural layer
Child terms with annotated genes: photoreceptor inner segment layer (9); photoreceptor outer segment layer (15); eye photoreceptor cell (122)
Aspect: zebrafish anatomy

Genes expressed here (154):
- aanat2: (Pharyngula:High-pec, RNA in situ); (Hatching:Long-pec, RNA in situ)
- actn2b: (Larval:Day 4, immunohistochemistry) PMID:22253474
- arl13a: (Larval:Day 5, RNA in situ); (Pharyngula:Prim-25, RNA in situ); 3 more
- arl3l1: (Pharyngula:High-pec, RNA in situ); (Hatching:Long-pec, RNA in situ); 1 more
- arl3l2: (Hatching:Long-pec, RNA in situ); (Pharyngula:High-pec, RNA in situ)
- arr3a: (Larval:Protruding-mouth, immunohistochemistry) PMID:26802877; (Larval:Day 4, RNA in situ) PMID:16039565; 3 more
- arr3b (arrestin 3b, retinal (X-arrestin)): (Larval:Day 5, RNA in situ)
- asic1a (acid sensing ion channel subunit 1a): (Larval:Day 4, immunohistochemistry) PMID:25446097; (Larval:Day 5, immunohistochemistry) PMID:25446097
- asic4a: (Adult, immunohistochemistry) PMID:25585988
- asic4b: (Adult, immunohistochemistry) PMID:25585988
- atp11a: (Larval:Day 4, RNA in situ) PMID:32344036; (Larval:Protruding-mouth, RNA in situ) PMID:32344036
- atp5mj (ATP synthase membrane subunit j): (Larval:Day 5, RNA in situ)
- bbs2 (Bardet-Biedl syndrome 2): (Hatching:Long-pec, RNA in situ); (Pharyngula:High-pec, RNA in situ); 1 more
- ca7: (Pharyngula:High-pec, RNA in situ); (Hatching:Long-pec, RNA in situ)
- cabp4: (Larval:Day 5, RNA in situ) PMID:23341937
- cacna1fa: (Larval:Protruding-mouth, RNA in situ) PMID:24419318
- cacnb2b: (Hatching:Long-pec, RNA in situ); (Pharyngula:High-pec, RNA in situ)
- cadm2a: (Larval:Protruding-mouth, immunohistochemistry) PMID:21456004; (Larval:Days 7-13, immunohistochemistry) PMID:21456004; 1 more
- cadm3: (Larval:Days 7-13, immunohistochemistry) PMID:21456004
- camk1gb: (Larval:Day 5, RNA in situ)
- cdipt: (Hatching:Pec-fin, immunohistochemistry) PMID:21722635; (Larval:Days 7-13, immunohistochemistry) PMID:21722635; 1 more
- clrn1: (Adult, RNA in situ) PMID:24045267; (Larval:Days 7-13, RNA in situ) PMID:24045267
- cox4i2: (Pharyngula:High-pec, RNA in situ); (Hatching:Long-pec, RNA in situ)
- cpm: (Pharyngula:High-pec, RNA in situ); (Hatching:Long-pec, RNA in situ)
- crx: (Larval:Protruding-mouth, RNA in situ) PMID:15918170; (Larval:Protruding-mouth, RNA in situ) PMID:19946145; 1 more
- cxxc1b: (Larval:Protruding-mouth, RNA in situ) PMID:16197938
- dctn1a: (Larval:Protruding-mouth, RNA in situ) PMID:17785424
- dipk2aa: (Pharyngula:High-pec, RNA in situ); (Hatching:Long-pec, RNA in situ)
- dre-mir-183: (Larval:Day 5, RNA in situ) PMID:17711588
- dre-mir-96: (Larval:Day 5, RNA in situ) PMID:17711588
- dync1h1: (Larval:Day 4, immunohistochemistry) PMID:20412557
- elovl4b: (Larval:Protruding-mouth, RNA in situ) PMID:20601113; (Larval:Day 5, RNA in situ); 3 more
- emc3: (Larval:Day 6, immunohistochemistry) PMID:15716502
- epb41l3b: (Hatching:Long-pec, RNA in situ) PMID:16603149
- exoc6: (Larval:Day 5, RNA in situ)
- ezh2: (Larval:Days 7-13, RNA in situ) PMID:28887218
- ezrb: (Hatching:Long-pec, RNA in situ); (Pharyngula:High-pec, RNA in situ)
- faimb: (Larval:Day 5, RNA in situ)
- fam13a (family with sequence similarity 13 member A): (Pharyngula:High-pec, RNA in situ); (Hatching:Long-pec, RNA in situ)
- fbxw11b: (Larval:Day 4, RNA in situ) PMID:31402090
- fezf2: (Hatching:Long-pec, RNA in situ); (Pharyngula:High-pec, RNA in situ)
- fis1: (Juvenile:Days 30-44, RNA in situ) PMID:36428971; (Larval:Days 7-13, RNA in situ) PMID:36428971; 2 more
- fscn2b: (Larval:Day 5, RNA in situ); (Hatching:Long-pec, RNA in situ); 1 more
- gabra6a: (Hatching:Long-pec, RNA in situ); (Larval:Day 5, RNA in situ); 2 more
- gnat1: (Larval:Protruding-mouth, RNA in situ) PMID:17070801
- gnat2: (Larval:Protruding-mouth, RNA in situ) PMID:17070801
- gnb5b: (Larval:Day 5, RNA in situ)
- gngt1: (Hatching:Pec-fin, RNA in situ) PMID:17306630; (Larval:Day 5, RNA in situ); 2 more
- gngt2a: (Larval:Day 5, RNA in situ)
- gpm6bb: (Larval:Days 21-29, RNA in situ) PMID:16289898
- gpx4b: (Hatching:Long-pec, RNA in situ); (Pharyngula:High-pec, RNA in situ)
- grik5: (Larval:Protruding-mouth, RNA in situ) PMID:30827500
- grk1a: (Larval:Day 4, RNA in situ) PMID:16039565
- grk1b: (Larval:Day 4, RNA in situ) PMID:16039565
- grk7a: (Larval:Day 4, RNA in situ) PMID:16039565; (Larval:Day 5, RNA in situ) PMID:16039565; 2 more
- grk7b: (Larval:Day 4, RNA in situ) PMID:16039565
- guca1c: (Larval:Day 5, RNA in situ)
- gucy2d (guanylate cyclase 2D, retinal): (Larval:Protruding-mouth, immunohistochemistry) PMID:23940527; (Larval:Day 4, immunohistochemistry) PMID:23940527; 3 more
- guk1b: (Larval:Day 5, RNA in situ); (Pharyngula:High-pec, RNA in situ); 1 more
- ift88: (Larval:Day 4, immunohistochemistry) PMID:19474410
- igf2bp1 (insulin like growth factor 2 mRNA binding protein 1): (Larval:Protruding-mouth, RNA in situ) PMID:26325373
- igsf9b: (Hatching:Long-pec, RNA in situ); (Pharyngula:High-pec, RNA in situ)
- im:7160493: (Hatching:Long-pec, RNA in situ); (Pharyngula:High-pec, RNA in situ); 2 more
- impdh1a: (Larval:Day 5, RNA in situ)
- kcnn1b: (Adult, immunohistochemistry) PMID:24060674
- kcnq5a: (Adult, RNA in situ) PMID:36737489
- kdm2bb: (Hatching:Long-pec, RNA in situ) PMID:27106595; (Hatching:Long-pec, RNA in situ); 1 more
- ldhbb: (Larval:Day 5, RNA in situ); (Hatching:Long-pec, RNA in situ); 1 more
- llgl2: (Larval:Protruding-mouth, immunohistochemistry) PMID:31015218; (Larval:Day 5, immunohistochemistry) PMID:31015218
- lrit1b: (Larval:Day 5, RNA in situ)
- lrrc4ca: (Adult, RNA in situ) PMID:36737489
- lrrfip1a: (Larval:Day 5, RNA in situ)
- mak (male germ cell-associated kinase): (Larval:Protruding-mouth, RNA in situ) PMID:38813692; (Hatching:Long-pec, RNA in situ); 1 more
- mdh1ab: (Larval:Day 5, RNA in situ)
- mych: (Pharyngula:Prim-25, RNA in situ) PMID:18446220
- ndrg1a: (Pharyngula:High-pec, RNA in situ) PMID:16603149; (Pharyngula:High-pec, RNA in situ); 3 more
- nectin1a: (Larval:Day 5, RNA in situ) PMID:19097185; (Larval:Days 14-20, RNA in situ) PMID:19097185
- nfil3-6: (Pharyngula:High-pec, RNA in situ); (Hatching:Long-pec, RNA in situ)
- noctb: (Adult, RNA in situ) PMID:29386877
- nr1h3: (Adult, RNA in situ)
- nr2e3: (Larval:Days 7-13, immunohistochemistry) PMID:22308397; (Pharyngula:High-pec, RNA in situ); 5 more
- nr2f2: (Larval:Protruding-mouth, RNA in situ)
- nr2f6b: (Larval:Day 5, RNA in situ); (Larval:Protruding-mouth, RNA in situ)
- ntf3: (Larval:Protruding-mouth, RNA in situ) PMID:29322524
- ntm: (Pharyngula:High-pec, RNA in situ); (Hatching:Long-pec, RNA in situ)
- opa1: (Adult, RNA in situ) PMID:36428971; (Juvenile:Days 30-44, RNA in situ) PMID:36428971; 2 more
- opn1lw1: (Hatching:Long-pec, RNA in situ); (Hatching:Long-pec, RNA in situ) PMID:15558484; 6 more
- opn1mw1: (Larval:Protruding-mouth, RNA in situ) PMID:15558484; (Hatching:Long-pec, RNA in situ) PMID:15558484; 2 more
- opn1sw1: (Adult, RNA in situ) PMID:30765521; (Larval:Protruding-mouth, immunohistochemistry) PMID:26802877; 8 more
- opn1sw2 (opsin 1 (cone pigments), short-wave-sensitive 2): (Adult, RNA in situ) PMID:30765521; (Larval:Day 5, RNA in situ) PMID:30765521; 8 more
- opn4.1: (Larval:Day 5, RNA in situ) PMID:21966429
- osbpl7: (Larval:Day 5, RNA in situ)
- otx2b: (Hatching:Long-pec, RNA in situ) PMID:23326364
- otx5: (Larval:Protruding-mouth, RNA in situ) PMID:15918170
- pals1a: (Larval:Day 4, immunohistochemistry) PMID:17092952; (Larval:Protruding-mouth, immunohistochemistry) PMID:19834027
- pals1b: (Larval:Protruding-mouth, immunohistochemistry) PMID:19834027
- pard3ab: (Larval:Day 5, immunohistochemistry) PMID:25144710
- pcdh8.1: (Pharyngula:High-pec, RNA in situ); (Hatching:Long-pec, RNA in situ)
- pde6a (phosphodiesterase 6A, cGMP-specific, rod, alpha): (Larval:Day 4, RNA in situ) PMID:18824093
- pde6b: (Larval:Day 4, RNA in situ) PMID:18824093
- pde6c: (Larval:Day 4, RNA in situ) PMID:18824093
- pde6ga: (Larval:Day 5, RNA in situ)
- pde6hb: (Pharyngula:High-pec, RNA in situ); (Larval:Day 5, RNA in situ); 1 more
- pgd: (Larval:Day 5, RNA in situ)
- pitpnb: (Adult, immunohistochemistry) PMID:20545905
- ppa1a: (Pharyngula:High-pec, RNA in situ); (Hatching:Long-pec, RNA in situ); 1 more
- ppdpfa: (Hatching:Long-pec, RNA in situ); (Pharyngula:High-pec, RNA in situ)
- prdm1a: (Hatching:Long-pec, RNA in situ) PMID:15623803; (Larval:Protruding-mouth, RNA in situ) PMID:15623803
- prkci: (Larval:Day 4, immunohistochemistry) PMID:17092952
- rab28: (Hatching:Long-pec, RNA in situ); (Pharyngula:High-pec, RNA in situ)
- rbp2a: (Larval:Day 5, RNA in situ); (Hatching:Long-pec, RNA in situ); 1 more
- rbp3: (Larval:Protruding-mouth, RNA in situ) PMID:28397687; (Larval:Protruding-mouth, RNA in situ) PMID:17070801
- rbp4l: (Pharyngula:High-pec, RNA in situ); (Hatching:Long-pec, RNA in situ); 1 more
- rcvrn2: (Hatching:Long-pec, RNA in situ); (Pharyngula:High-pec, RNA in situ); 4 more
- rcvrn3 (recoverin 3): (Larval:Day 5, RNA in situ) PMID:26246494
- rcvrna: (Larval:Day 5, RNA in situ) PMID:26246494
- rdh5: (Pharyngula:High-pec, RNA in situ); (Pharyngula:Prim-25, RNA in situ); 2 more
- rdh8b: (Hatching:Long-pec, RNA in situ); (Pharyngula:High-pec, RNA in situ)
- rho: (Larval:Days 7-13, immunohistochemistry) PMID:31362982; (Hatching:Pec-fin, RNA in situ) PMID:15680358; 12 more
- rom1b: (Pharyngula:High-pec, RNA in situ); (Hatching:Long-pec, RNA in situ); 1 more
- rorcb (RAR-related orphan receptor C b): (Larval:Protruding-mouth, RNA in situ)
- rp2: (Larval:Protruding-mouth, RNA in situ) PMID:20729296; (Adult, immunohistochemistry) PMID:28209709
- rpe65a: (Hatching:Long-pec, RNA in situ); (Pharyngula:High-pec, RNA in situ); 1 more
- rtbdn: (Larval:Day 5, RNA in situ)
- rx1: (Larval:Protruding-mouth, RNA in situ) PMID:17070801
- rxrab: (Larval:Protruding-mouth, RNA in situ)
- rxrga: (Hatching:Long-pec, RNA in situ); (Pharyngula:High-pec, RNA in situ); 5 more
- rxrgb: (Hatching:Long-pec, RNA in situ); (Juvenile:Days 30-44, RNA in situ) PMID:29422031; 2 more
- sall1a: (Hatching:Long-pec, RNA in situ); (Pharyngula:High-pec, RNA in situ)
- samsn1b: (Larval:Day 5, RNA in situ)
- sb:cb1078 (sb:cb1078): (Hatching:Long-pec, RNA in situ); (Pharyngula:High-pec, RNA in situ)
- selenot1a: (Pharyngula:High-pec, RNA in situ); (Hatching:Long-pec, RNA in situ)
- si:dkey-220f10.4 (si:dkey-220f10.4): (Hatching:Long-pec, RNA in situ); (Pharyngula:High-pec, RNA in situ)
- six7: (Hatching:Pec-fin, RNA in situ) PMID:26180064; (Adult, RNA in situ) PMID:26180064; 1 more
- slc25a3a: (Larval:Day 5, RNA in situ)
- slc4a4a: (Adult, immunohistochemistry) PMID:19625604
- slc4a5b: (Larval:Day 5, RNA in situ); (Pharyngula:High-pec, RNA in situ); 1 more
- st3gal8: (Larval:Day 5, RNA in situ) PMID:25534026
- stc2a: (Pharyngula:Prim-15, RNA in situ); (Pharyngula:High-pec, RNA in situ); 2 more
- stra6 (signaling receptor and transporter of retinol STRA6): (Pharyngula:Prim-15, RNA in situ); (Pharyngula:Prim-25, RNA in situ); 2 more
- thrb: (Pharyngula:High-pec, RNA in situ); (Pharyngula:Prim-15, RNA in situ); 3 more
- tmx3a: (Hatching:Long-pec, RNA in situ); (Larval:Day 5, RNA in situ); 1 more
- tomm70: (Hatching:Long-pec, RNA in situ); (Pharyngula:High-pec, RNA in situ)
- twf1b: (Hatching:Long-pec, RNA in situ); (Pharyngula:High-pec, RNA in situ)
- uacab: (Larval:Day 5, RNA in situ); (Hatching:Long-pec, RNA in situ); 1 more
- ubap1lb: (Larval:Day 5, RNA in situ) PMID:38293907
- unc119b: (Larval:Day 4, immunohistochemistry) PMID:15593328
- vamp2: (Larval:Day 5, RNA in situ)
- vangl2: (Larval:Day 5, RNA in situ) PMID:27571019
- wu:fc67d01: (Larval:Protruding-mouth, RNA in situ) PMID:16603149
- zgc:109982: (Larval:Day 5, RNA in situ)
- zgc:112294: (Pharyngula:High-pec, RNA in situ); (Hatching:Long-pec, RNA in situ)
- zgc:77752: (Larval:Day 5, RNA in situ)
- znf395b: (Pharyngula:High-pec, RNA in situ); (Hatching:Long-pec, RNA in situ)

Further genes annotated to more specific terms (85):
adgrv1 aipl1 aipl2 aldh1a2 bbs1 bbs4 bbs5 bbs7 bbs9 cadm2b capn5a capn5b cc2d2a cep290 cerkl clocka cplx4a crb1 crb2a crb2b crb3a crb3b ctbp2a ctbp2l drd4a
drd4b egr1 eml1 epb41l5 eys foxq2 gamt gatd3l get1 gja8a gjd2a gjd2b gnb1a gnb1b gnb3b gngt2b grm6a grm6b guca1d inaa inpp5kb kif17 kif3a ly6pge mdka
myo3a neurod1 ninl opn1lw2 opn1mw2 pafah1b1a pafah1b1b pcdh15b pde6gb pde6ha pdzd7a per3 rhol rx2 samd7 si:ch211-185a18.2 six3a six3b six6a six6b slc1a2a slc6a8 slc7a14a syne2a synj1
syt2b syt5a tbx2b tert toporsa unc119a1 unc119a2 unc119c ush2a vim
